Organism: Caenorhabditis elegans
Source: Gene Ontology annotations
Aspect: molecular function
Evidence codes: IBA biological aspect of ancestor; ISS sequence or structural similarity

Genes annotated directly (2):
- cblc-1 (MMACHC-like protein): enables, ISS; IBA
- nmad-1: enables, IBA

Further genes annotated to more specific terms (17):
- alkb-1 (Fe2OG dioxygenase domain-containing protein)
- amx-1
- dpy-21
- jhdm-1 (JmjC domain-containing histone demethylation protein 1)
- jmjc-1
- jmjd-1.1 (JmjC domain-containing protein)
- jmjd-1.2
- jmjd-2
- jmjd-3.1
- jmjd-3.2 (JmjC domain-containing protein)
- jmjd-3.3 (JmjC domain-containing protein)
- jmjd-5 (JmjC domain-containing protein 5;N-acetyltransferase domain-containing protein)
- lsd-1
- psr-1
- rbr-2
- spr-5
- utx-1 (JmjC domain-containing protein)

GO term: demethylase activity
Catalysis of the removal of a methyl group from a substrate.
Identifier: GO:0032451
Parent terms: is a catalytic activity
Child terms with annotated genes: DNA demethylase activity (2); oxidative RNA demethylase activity (1); protein demethylase activity (16)
